Kinase: ERN1 (endoplasmic reticulum to nucleus signaling 1)
Species: Homo sapiens
Database: KEA3, ARCHS4.coexp library
Content: genes co-expressed with the kinase across public RNA-seq samples

Co-expressed genes (300):
ABCA7, ABTB1, ACAP1, ADAM8, ADCY7, ADGRE2, ADGRE3, ADGRE5, AKAP13, AKNA, AOAH, APBB1IP, APOBR, APOL3, APOL6, AQP9, ARAP1, ARHGAP25, ARHGAP27, ARHGAP30, ARHGAP4, ARHGAP45, ARHGAP9, ARHGEF1, ARID5A,
ARRB2, ATG16L2, ATG2A, ATM, ATP11B, ATXN7, B2M, BCL3, BTG1, BTG2, BTN3A1, BTN3A3, C5AR1, CARD11, CARD8, CASP8, CCDC69, CCDC88B, CCDC88C, CD247, CD28, CD37, CD3E, CD4, CD48,
CD53, CD6, CD7, CD96, CDC14A, CDC42SE1, CDC42SE2, CFLAR, CFP, CLEC7A, CORO1A, CORO7, CSF2RB, CSK, CSRNP1, CTSS, CXCR2, CXCR4, CYLD, CYTH1, CYTH4, CYTIP, DDX60L, DEF6, DENND1C,
DENND2D, DOCK10, DOCK2, DOCK8, DPEP2, DUSP1, EFHD2, ELF1, ELF4, EMB, EML3, ERAP2, ETS1, EVI2B, EVL, FAM78A, FCMR, FGD3, FGR, FLI1, FMNL1, FOSL2, FPR2, FYB1, GBP2,
GIMAP1, GIMAP1-GIMAP5, GIMAP6, GIMAP8, GMIP, GPRIN3, GPSM3, GRK2, GRK6, GVINP1, HCK, HCLS1, HLA-A, HLA-B, HLA-C, HLA-E, ICAM3, IKZF1, IL10RA, IL12RB1, IL16, IL17RA, IL2RB, IL2RG, IL4R,
IL6R, IL7R, INPP4A, INPP5D, IRF1, IRF2, IRF9, ITGAL, ITGAX, ITGB2, ITGB7, ITK, JAML, KDM6B, KDM7A, KLF13, KLF2, KLF6, KLHL6, KLRB1, LAPTM5, LCP1, LCP2, LILRA2, LILRA6,
LILRB3, LIMD2, LITAF, LPXN, LRCH4, LRRC25, LSP1, LYN, MAP3K3, MAP4K1, MBNL1, MCL1, MEFV, MGAT4A, MLLT6, MOB3A, MPEG1, MX2, MXD1, MYO1F, MYO1G, MYO9B, NAMPT, NBEAL2, NCF2,
NFAM1, NFKB2, NFKBIA, NFKBIZ, NIBAN1, NLRC3, NLRC5, NLRP1, NLRP12, NOD2, P2RY8, PAG1, PARP8, PARVG, PBXIP1, PCED1B, PHF12, PIK3CD, PIK3CG, PIK3IP1, PIK3R5, PIM2, PLCB2, PLEKHA2, PLEKHM1,
PLEKHM1P1, PNRC1, POU1F1, PPP1R15A, PPP1R18, PREX1, PRKD2, PSD4, PSTPIP1, PTAFR, PTK2B, PTPN6, PTPRC, PTPRJ, R3HDM4, RAB43, RAC2, RASA3, RASAL3, RASGRP2, RASGRP4, RASSF2, RASSF3, RASSF5, RBL2,
RCSD1, RIN3, RIPOR2, RNF149, RNF166, RNF213, RORA, RPS6KA1, S1PR4, SASH3, SBNO2, SELL, SELPLG, SEMA4A, SEMA4D, SEPTIN1, SH3BP2, SIPA1, SIRPB1, SIRPB2, SLA, SLC12A6, SLC12A9, SLFN5, SMAP2,
SMCHD1, SMCR8, SNRK, SORL1, SP100, SP110, SPATA13, SPOCK2, SRGN, SSH2, ST3GAL1, STAT5B, STAT6, STK10, STK17B, STK4, SUN2, SYNE3, SYTL1, TAGAP, TAP1, TBC1D10C, TC2N, TCF7, TCIRG1,
TGFB1, THEMIS2, TLR2, TLR8, TMC6, TMC8, TMEM154, TMEM63A, TNFAIP3, TNFRSF10C, TNFRSF14, TNFRSF1B, TRAF3IP3, TRANK1, TRIM22, TRIM38, TSC22D3, TXNIP, TYK2, UNC13D, WAS, WIPF1, ZAP70, ZDHHC18, ZFP36
